# meiotic telomere clustering (GO:0045141)

Organism: Homo sapiens
Source: miEAA, GO Annotations indirect mature

microRNAs (18):
- hsa-miR-185-5p
- hsa-miR-3150b-3p
- hsa-miR-3154
- hsa-miR-3179
- hsa-miR-4306
- hsa-miR-4311
- hsa-miR-4644
- hsa-miR-4668-5p
- hsa-miR-4784
- hsa-miR-5584-5p
- hsa-miR-6124
- hsa-miR-6758-5p
- hsa-miR-6770-5p
- hsa-miR-6825-5p
- hsa-miR-6856-5p
- hsa-miR-6873-5p
- hsa-miR-7106-5p
- hsa-miR-765
